# plasma membrane organization

Organism: Aspergillus nidulans FGSC A4
Source: Gene Ontology annotations
Aspect: biological process
Evidence codes: IBA biological aspect of ancestor; IEA electronic annotation

A process that is carried out at the cellular level which results in the assembly, arrangement of constituent parts, or disassembly of the plasma membrane.

Genes annotated directly (3):
- ANIA_04406 (putative integral ER membrane protein Scs2): involved in, IEA
- ANIA_10701 (CDP-diacylglycerol-serine O-phosphatidyltransferase): involved in, IEA
- awh11 (HSP12p-like protein awh11): involved in, IBA

Further genes annotated to more specific terms (9):
ANIA_02477, ANIA_08257, ANIA_07165, atg9, ANIA_07760, ANIA_08831, ANIA_05868, ANIA_02516, ANIA_07571

Identifier: GO:0007009
Synonyms: plasma membrane organisation
Parent terms: is a membrane organization; part of endomembrane system organization
Child terms with annotated genes: plasma membrane phospholipid scrambling (4); regulation of plasma membrane sterol distribution (1); plasma membrane tubulation (3); plasma membrane expansion (1)
